# amelogenesis imperfecta type 1J

Organism: Xenopus laevis
Source: Alliance of Genome Resources disease annotations
Evidence codes: IEA electronic annotation

An amelogenesis imperfecta that has material basis in homozygous mutation in the ACPT on chromosome 19q13.

Associated genes (1):
- acp4.S (acid phosphatase 4 S homeolog): implicated via orthology, IEA based on ACP4 (Hsa)

Identifier: DOID:0080953
Synonyms: ACP4-RELATED CONDITION; AI1J; Amelogenesis Imperfecta Type IJ
Parent terms: is a autosomal recessive disease; is a amelogenesis imperfecta
